# regulation of aorta morphogenesis

Organism: Homo sapiens
Source: Gene Ontology annotations
Aspect: biological process
Evidence codes: ISS sequence or structural similarity

Any process that modulates the frequency, rate or extent of aorta morphogenesis.

Genes annotated directly (2):
- MIR29B1 (microRNA 29b-1): involved in, ISS
- MIR205 (microRNA 205): involved in, ISS

Identifier: GO:1903847
Parent terms: is a regulation of artery morphogenesis
Regulates: regulates aorta morphogenesis
